microRNA set: TFIIH-class transcription factor complex binding (GO:0001097)
Species: Mus musculus
Database: miEAA, GO Annotations indirect mature

microRNAs (6):
- mmu-miR-136-5p
- mmu-miR-3093-5p
- mmu-miR-3102-3p
- mmu-miR-466f-3p
- mmu-miR-466m-3p
- mmu-miR-466o-3p
